Organism: Homo sapiens
Source: Enrichr library Rummagene signatures
Set type: gene sets mined from supplementary tables of open-access papers
Resource: https://rummagene.com/

Labelled down (40):
- WDR1 (WD repeat domain 1)
- POLR2A (RNA polymerase II subunit A)
- TAF11 (TATA-box binding protein associated factor 11)
- SAFB (scaffold attachment factor B)
- PRLR (prolactin receptor)
- RUNX1 (RUNX family transcription factor 1)
- SAV1 (salvador family WW domain containing protein 1)
- PAWR (pro-apoptotic WT1 regulator)
- SLC4A2 (solute carrier family 4 member 2)
- SAP18 (Sin3A associated protein 18)
- ZNF710 (zinc finger protein 710)
- XRCC6 (X-ray repair cross complementing 6)
- PRKRA (protein activator of interferon induced protein kinase EIF2AK2)
- MORF4L2 (mortality factor 4 like 2)
- TRADD (TNFRSF1A associated via death domain)
- TRPV4 (transient receptor potential cation channel subfamily V member 4)
- SETD7 (SET domain containing 7, histone lysine methyltransferase)
- SREBF2 (sterol regulatory element binding transcription factor 2)
- MYBBP1A (MYB binding protein 1a)
- SPOP (speckle type BTB/POZ protein)
- TCF3 (transcription factor 3)
- UBA7 (ubiquitin like modifier activating enzyme 7)
- MNT (MAX network transcriptional repressor)
- ZC3H12A (zinc finger CCCH-type containing 12A)
- SNCA (synuclein alpha)
- SCRT2 (scratch family transcriptional repressor 2)
- TGIF2 (TGFB induced factor homeobox 2)
- SPPL3 (signal peptide peptidase like 3)
- SFPQ (splicing factor proline and glutamine rich)
- TRIM38 (tripartite motif containing 38)
- MED1 (mediator complex subunit 1)
- SMAD6 (SMAD family member 6)
- MPV17L2 (MPV17 mitochondrial inner membrane protein like 2)
- S1PR3 (sphingosine-1-phosphate receptor 3)
- RUVBL2 (RuvB like AAA ATPase 2)
- SMARCB1 (SWI/SNF related BAF chromatin remodeling complex subunit B1)
- PTRH2 (peptidyl-tRNA hydrolase 2)
- NFKB2 (nuclear factor kappa B subunit 2)
- SZT2 (SZT2 subunit of KICSTOR complex)
- SLC9A1 (solute carrier family 9 member A1)

Gene set: PMC6547541-13059 2019 1713 MOESM2 ESM.xlsx-Betw DN-Unnamed 69
Study: PMC6547541
